PMID29671355-Compound-44
Homo sapiens, DGIdb

Targets (7):
- HDAC8 (histone deacetylase 8): TTD
- HDAC10 (histone deacetylase 10): TTD
- HDAC3 (histone deacetylase 3): TTD
- HDAC2 (histone deacetylase 2): TTD
- HDAC6 (histone deacetylase 6): TTD
- HDAC1 (histone deacetylase 1): TTD
- HDAC11 (histone deacetylase 11): TTD
